# GOBP_CELLULAR_RESPONSE_TO_LIPID

Organism: Homo sapiens
Source: MSigDB 2026.2.Hs, GO biological process

cellular response to lipid

Members (621):
OR51A4, ESRRG, CAV3, PTK7, PLSCR3, ADCY3, CD6, MIR146A, MIR223, UGT1A1, PCK2, GNB1, TLR9, ANKK1, LATS1, CXCL8, OR56A3, SELENOS, AKR1C4, RBFOX2, TNFAIP3, GNAI1, HDAC2, POU4F2, BPI,
LRP8, USP26, DDRGK1, UFL1, TRIM41, ASS1, SAFB, FOS, TLR1, MIR96, SAFB2, IRGM, CPS1, MALT1, DEFB104A, BCL2L11, CRY1, HSPA1A, IL36A, IL38, CALCOCO1, OR51T1, TRIM5, LTF, OR51B2,
MN1, FZD7, CCNA2, OR56A1, HDAC6, PPBP, ANXA1, MIR342, SPI1, SIRT1, TLR4, RHOA, KDM1A, ZNF764, EP300, RNF14, EGFR, GBP5, MT-ND3, SOX9, OR51B5, PDE3A, CYP26B1, FOXA1, ATP5F1A,
KCNK10, PYCARD, TRIM68, MAP2K3, AIFM1, CD14, OR51G2, OR51Q1, NUGGC, ERRFI1, TMF1, SCIMP, ITGA2, UBR5, TNF, PAX2, TNFSF4, HNRNPU, NFE2L1, LPL, STAP1, GNAS, CPT1A, CAPN2, XBP1,
EDN1, FGFR2, BRINP3, TCF7L2, PGRMC2, RWDD1, WNT10B, WNT5B, HTRA2, CARD17P, PER1, SMAD3, CCR5, BMAL1, PPM1E, STRA8, ISL1, HNRNPD, PRKCE, CES1, MIR187, UGT1A5, DAG1, RAP1A, LILRB1,
COL1A1, UPF1, CSF2, PTAFR, CCDC62, INSIG2, DEFB114, OR51B4, AKAP8, SNRNP70, FIS1, CARM1, PARK7, MIR125B1, ADTRP, TNFRSF1A, PRPF8, CCL27, PTK6, CSF3, RHOXF1, ESRRA, HSPA8, PKN1, AXIN2,
LPAR1, RXRG, RXRA, FZD10, SLC5A5, BRINP2, CLDN1, ADCY5, TRIP4, KAT5, ABL2, ATP1A2, IL24, IRAK4, SLC6A4, CDC73, TRERF1, SREBF1, NEUROD1, DYNAP, IL18RAP, HAVCR2, MGST1, CRHBP, UGT1A7,
STC1, TFPI, LILRA2, SSTR4, TNIP3, EFCAB6, PTGER2, LY86, IRAK3, SERPINF1, DEFB118, GIT1, DEFB104B, MEIOSIN, NR1H3, IRAK2, KLF9, UBE3A, PENK, RELA, GNG2, PPARA, SPP1, SFRP1, NCOA1,
IL18R1, SMO, MYD88, SMARCD1, IL36B, IL1B, EDNRB, CX3CL1, ZNF703, SPHK2, KDM3A, C1orf116, MYOD1, GSTP1, CEBPB, BRCA1, MMP9, ZFP36, FECH, PMEPA1, CTR9, SMARCA4, MIR224, UGT1A9, NOD2,
PTCH1, CFLAR, GBP2, TBXA2R, LRP6, DAXX, OR51V1, MMP3, MEF2C, KDM4C, AKR1C1, OR51F1, CCL21, CYBA, FFAR3, CCL28, BTG2, ATP1A3, TAT, GFI1, SRC, WNT9A, OR51A7, HMGA2, HMGB2,
HADHB, MAPK8, UGT1A8, WNT8B, PIAS2, ADCY6, TAF1, FGF23, PLCG2, PCK1, REST, HMGCS2, OR51I2, FOXH1, CYP27B1, SYK, WNT3A, FOXP1, ADAM15, OR51G1, ZNF366, CD200, B2M, MIMS2, ABCA1,
WNT5A, FOXO3, CNOT1, GPER1, PF4, SCNN1D, HDAC1, NFKBIZ, VPS11, PAGR1, PADI2, CARD8, PDK4, SNAI2, NLRP7, CXCL9, PRMT2, SSTR1, CD180, CDK19, PPP5C, MIR433, FFAR2, PDE4B, RARA,
PTPN22, BGLAP, SLC7A5, CCNB1, NR2E1, ADCY8, STRN3, EGLN2, RXRB, IRAK1, UBE2L3, TICAM1, CACTIN, ADAM9, TICAM2, BMP6, NFKB1, SLC39A9, UGT1A10, CD36, HES1, IL36G, PIM3, MIR140, DNAAF4,
PTPN6, FES, EPHA3, DGAT2, PRKCA, WNT9B, CAMP, ADCY2, NCOA3, DDX5, CFTR, KCNK4, CXCL13, TRAF6, BRINP1, CDK12, AKR1C3, ELK1, WNT2, ZNF35, OR56B1, BCL10, NCOR1, OR56A5, OR56A4,
TP63, SCGB2A2, PABPN1, ARID5A, VIM, OR51L1, ADCY1, DRD2, SSTR5, OR51M1, E2F1, H2AZ1, MIR128-1, ZFP36L1, GPR155, CX3CR1, CNOT9, AHR, CYP7A1, EPHB2, ESRRB, GSK3A, SSTR2, CREB1, ZDHHC7,
ANKRD1, MMP2, OR51E2, URI1, PTPN11, KDM5D, GDAP1, GPBAR1, SCNN1B, KMT2D, TNIP1, INSIG1, PPP1R9B, RAMP3, NRIP1, RORC, LBH, LY96, SBNO2, ESR1, FZD4, SNW1, ATP1A1, NR0B1, NR4A3,
AKR1C2, OPRK1, LILRB2, PTK2B, PF4V1, SCARB1, MIR182, CXCL6, CDON, MIR766, TLR2, TADA3, IL10, PLCB1, DDX17, SHPK, MMP8, LBP, MLC1, PTGDR2, ATM, KCNK2, PAF1, CRY2, TNFRSF1B,
MYB, ZNF683, OR51C1, NEDD4, OR56B4, VDR, CD55, NKX3-1, HDAC5, SOX10, INHBA, MIR17, LANCL2, DEFA1, TSPO, SASH1, CEBPE, MTDH, UFSP2, NODAL, TCF21, CNOT2, JAK2, PHEX, GPLD1,
PRKD1, ZFP36L2, TBX2, OSR1, LEP, PDK3, PID1, WNT6, YWHAH, UCP1, PDCD4, PIM1, ZBTB7A, EFNB2, PLSCR4, RNF6, GBP3, OSBPL7, CASP1, FBP1, CD68, DAB2IP, OR51E1, MAP4K1, WNT3,
NFKBIB, IGFBP7, TBX1, GSK3B, LDLR, ESR2, MED1, CCL19, ADAMTS13, FAM107A, SRARP, ABCB4, RORA, TWF2, PTGFR, NR3C2, ABHD2, HEYL, VPS18, HSP90AA1, MGARP, NCF1, UGT1A6, LACRT, ANKRD13C,
SCNN1G, VPS54, HCK, SIRPA, KMO, ACOD1, ALDH1A2, LCOR, MIR185, NCOR2, MYOG, PTGDR, SERPINE1, CST11, CYP24A1, AQP1, UGT1A3, CCL2, UFM1, CCR7, UBA5, OR51I1, SIGIRR, CASP9, POU4F1,
MIF, IL18, OR51D1, GHSR, NR1D1, TNIP2, HMGB1, IL6, CLOCK, LYN, NR1H4, FLT3, AXL, USP8, PARP1, ZMIZ1, CXCL5, DGKQ, RORB, DDX18, WBP2, PLAA, DEFA1B, IL36RN, MIR92A1,
OR51A2, OR51B6, LTK, WNT7B, AR, NFKBIL1, CHMP5, RET, KLF4, TREM2, UGT1A4, PHB1, SCGB2A1, JUND, PGR, CASP7, OR56B2, HSPA1B, CTSG, OR51F2, ZC3H12A, KIF18A, HCN2, NR2C1, FCAR,
CXCL10, PTGER4, WNT11, PAQR8, OR51H1, HAND2, LDOC1, PAK1, NDUFA13, GATA1, KANK2, INHBB, PAQR7, CARD16, LCN2, SCNN1A, TESC, RUVBL2, CALR, MIR21, TFAP4, SRD5A1, PPARGC1B, MAPK14, LMO3,
TLR6, CASR, IL37, TRIB1, NCOA4, CD4, DEFA3, DDX54, XPO1, MIR20A, IL1A, NLRP3, CARTPT, PPARD, PLPP1, IRS1, NR2E3, DAB2, PRKCD, TGFB1, NR3C1

Exact source: GO:0071396
